HULC complex
Drosophila melanogaster, Gene Ontology annotations

A ubiquitin ligase complex that contains two RING finger proteins, which have ubiquitin ligase activity, in addition to a protein with ubiquitin-conjugating enzyme activity; catalyzes the ubiquitination of histone H2B at lysine 119 (or the equivalent residue). In Schizosaccharomyces the subunits are Rhp6, Shf1, Brl2/Rfp1 and Brl1/Rfp2.

Identifier: GO:0033503
Parent terms: is a ubiquitin ligase complex; is a ubiquitin conjugating enzyme complex; part of chromatin
Aspect: cellular component
Evidence codes: IBA biological aspect of ancestor

Genes annotated directly (2):
- Bre1 (Bre1): part of, IBA
- Ubc6 (Ubiquitin conjugating enzyme 6): part of, IBA
